Organism: Drosophila melanogaster
Source: FlyBase gene groups

Members (1):
- Urm1 (Ubiquitin-related modifier 1)

Gene group: Urm1 proteins (URM1)
Identifier: FBgg0001755
Parent terms: subgroup of Ubiquitin-like proteins (UBL)
